Organism: Aspergillus nidulans FGSC A4
Source: Gene Ontology annotations
Aspect: molecular function
Evidence codes: IBA biological aspect of ancestor; IEA electronic annotation

Genes annotated directly (3):
- ANIA_07878 (uncharacterized protein): enables, IBA
- ANIA_05957 (branched-chain amino acid aminotransferase, cytosolic): enables, IBA; IEA
- ANIA_04323 (branched-chain amino acid aminotransferase, cytosolic): enables, IBA; IEA

GO term: L-isoleucine:2-oxoglutarate transaminase activity
Catalysis of the reaction: L-isoleucine + 2-oxoglutarate = (S)-3-methyl-2-oxopentanoate + L-glutamate.
Identifier: GO:0052656
Synonyms: L-isoleucine aminotransferase activity; L-isoleucine-2-oxoglutarate transaminase activity
Parent terms: is a branched-chain-amino-acid:2-oxoglutarate transaminase activity
